Organism: Danio rerio
Source: ZFIN single-gene phenotypes, by affected structure or process
Aspect: biological process

Genes whose perturbation gives this phenotype (15):
- dsy: (asynchronous) dsy<p86batl/p86batl> ZDB-PUB-200422-61
- dusp6 (dual specificity phosphatase 6): (arrested) dusp6<um239/um239> ZDB-PUB-180317-1
- cdk5rap3 (CDK5 regulatory subunit associated protein 3): (arrested) AB + MO1-cdk5rap3 ZDB-PUB-110518-46; (delayed) AB + MO1-cdk5rap3 ZDB-PUB-110518-46; (arrested) AB + MO2-cdk5rap3 ZDB-PUB-110518-46
- plk1 (polo-like kinase 1 (Drosophila)): (asynchronous) plk1<p09ajug/p09ajug> ZDB-PUB-200422-61
- kl (klotho): (disrupted) AB + MO1-kl ZDB-PUB-200910-5; (process quality) AB + MO1-kl ZDB-PUB-200910-5
- cld: (asynchronous) cld<p40atuza/p40atuza> ZDB-PUB-200422-61
- dchs1b (dachsous cadherin-related 1b): (process efficacy) dchs1b<fh275/fh275>; stl351Tg ZDB-PUB-180509-28; (variability) dchs1b<fh275/fh275> ZDB-PUB-150711-1
- sass6 (SAS-6 centriolar assembly protein): (disrupted) sass6<p37mfa/+> (AB/TU) ZDB-PUB-071029-7
- zfyve26 (zinc finger, FYVE domain containing 26): (process quality) zfyve26<p96re> ZDB-PUB-140627-5
- gnptg (N-acetylglucosamine-1-phosphate transferase subunit gamma): (decreased occurrence) gnptg<zm00105646Tg/zm00105646Tg> ZDB-PUB-160601-9
- igf2bp3 (insulin like growth factor 2 mRNA binding protein 3): (disrupted) igf2bp3<hza57/hza57> (AB) ZDB-PUB-200305-5; (disrupted) igf2bp3<hza58/hza58> (AB) ZDB-PUB-200305-5
- ybx1 (Y box binding protein 1): (process quality) ybx1<sg8/+> ZDB-PUB-130919-1
- irag2 (inositol 1,4,5-triphosphate receptor associated 2): (disrupted) lrmp<t1497/t1497> ZDB-PUB-120503-1
- slbp2 (stem-loop binding protein 2): (process quality) slbp2<zf2220/zf2220> ZDB-PUB-180907-3
- mxp: (asynchronous) mxp<p09batl/p09batl> ZDB-PUB-200422-61

Phenotype: embryonic cleavage
The first few specialized divisions of an activated animal egg.
Identifier: GO:0040016
Parent terms: is a cell division; part of embryo development
